# WP88 Toll Like Receptor signaling

Organism: Mus musculus
Source: miEAA, miRWalk Pathways mature

microRNAs (29):
- mmu-miR-149-5p
- mmu-miR-425-5p
- mmu-miR-200b-3p
- mmu-miR-541-5p
- mmu-miR-26a-5p
- mmu-miR-19b-3p
- mmu-miR-15a-5p
- mmu-let-7e
- mmu-miR-324-3p
- mmu-miR-146a-5p
- mmu-miR-7b-5p
- mmu-miR-503-5p
- mmu-let-7b-5p
- mmu-miR-181b-5p
- mmu-miR-301b-3p
- mmu-miR-17-5p
- mmu-miR-20a-5p
- mmu-miR-141-3p
- mmu-miR-200c-3p
- mmu-miR-134-5p
- mmu-miR-181a-5p
- mmu-miR-34b-5p
- mmu-miR-155-5p
- mmu-miR-9-5p
- mmu-miR-24-3p
- mmu-miR-124-3p
- mmu-let-7e-5p
- mmu-miR-106b-5p
- mmu-miR-136-5p
